# ARFIP1

Organism: Homo sapiens
Source: Harmonizome dataset Pathway Commons Protein-Protein Interactions
Set type: interacting protein
Association: protein-protein associations from low-throughput or high-throughput protein-protein interaction data
Measurement: association by data aggregation

ADP-ribosylation factor interacting protein 1.  (NCBI Entrez Gene Database, 27236)

Genes (517):
ABCF1, ABCF3, ACTB, ACTL6A, ACTR1A, ACTR2, ADNP, AFG2A, AHNAK, AKAP8, ANAPC1, ANAPC2, ANAPC7, ANLN, ANXA11, ANXA7, AP1B1, ARCN1, ARF1, ARF3, ARF5, ARGLU1, ARHGEF1, ARHGEF2, ARID1A,
ATP6V1C1, AURKB, BAZ1A, BCAS2, BCLAF1, BID, BRD2, BRD4, BRD7, BRD8, BTAF1, BUB1, BUB1B, BUB3, BZW1, CAPG, CAPZA1, CARD10, CCNB1, CCT2, CCT3, CCT4, CCT5, CCT6A, CCT7,
CCT8, CDC16, CDC20, CDC23, CDC27, CDC5L, CDC73, CDK9, CDKN2AIP, CHD1L, CHD8, CHEK1, CHERP, CKAP5, CLASP1, CLINT1, CNOT1, CNOT10, CNOT12, CNOT3, COPA, COPB1, COPB2, COPG1, COPG2,
COPS5, CPSF2, CPSF3, CPSF7, CSE1L, CSTF3, CTNNA1, CTNND1, CUL1, CWC15, DCTN2, DDB1, DDX17, DDX19A, DDX19B, DDX39A, DDX39B, DDX3X, DDX41, DDX42, DDX47, DDX5, DDX6, DEPDC7, DIAPH1,
DIDO1, DMAP1, DNAJA1, DNM1L, DNM2, DOCK5, DOCK8, DRG1, DSP, DTYMK, DYNC1H1, DYNC1LI1, DYNC1LI2, ECT2, EDC4, EEF1A1, EFTUD2, EHD1, EHD4, EHMT1, EIF2B4, EIF2D, EIF2S3, EIF3B, EIF3G,
EIF3I, EIF4A1, EIF4A2, EIF4A3, EIF4G2, EIF5B, ELAVL1, ELF2, ELP1, ENAH, EPB41L3, EPPK1, EPS8L2, ERAL1, ERCC1, ERCC6L, ETF1, ETV6, EWSR1, EXOC2, EXOC4, EXOC5, EXOC7, EXOSC10, FAF1,
FANCD2, FANCI, FASN, FEN1, FERMT1, FHOD1, FUS, GAPDH, GATAD2A, GCN1, GEMIN4, GEMIN6, GMPS, GNAS, GNB3, GOLGB1, GPS2, GSDME, GTF2I, GTF3C2, GTF3C5, GTPBP1, GULP1, H4C6, HAUS7,
HBS1L, HDAC1, HDAC2, HDLBP, HELLS, HIC2, HIP1R, HIRA, HLTF, HNRNPA2B1, HNRNPC, HNRNPF, HNRNPH1, HNRNPK, HNRNPM, HNRNPU, HSP90AA1, HSP90AB1, HSP90B1, HSPA12A, HSPA5, HSPA6, HSPA8, HSPB1, HSPD1,
HUWE1, IDE, ILF2, INTS1, INTS3, INTS6, INTS8, IPO5, IPO7, IPO9, IQGAP1, ITPK1, KANSL1, KDM1A, KHDRBS1, KIF11, KIF21A, KIF2C, KIF4A, KNL1, KPNA2, KPNB1, LAS1L, LENG9, LIMS1,
LMNA, LMO7, LRRC1, LRRC40, LRWD1, LUC7L2, MACF1, MAD1L1, MAGEE2, MAP2K4, MAP2K7, MAP7, MARK2, MATR3, MDN1, MED12, MED12L, MED16, MED4, MELK, MPP2, MRE11, MSH2, MSH6, MTA2,
MTA3, MTREX, MVP, MYBBP1A, MYH9, MYO15B, NACC1, NAT10, NBN, NCAPD2, NCAPH, NCOR1, NDC80, NELFB, NF1, NFKB2, NIBAN2, NIPBL, NONO, NPM1, NRG1, NSF, NSUN5, NUDC, NUDT21,
NUF2, NUP107, NUP155, NUP93, ORC2, ORC3, OXSR1, PAK4, PARP1, PARVA, PARVB, PCBP1, PCBP2, PCNT, PDLIM7, PELO, PFKM, PFKP, PHGDH, PICALM, PKN2, PLEC, PLK1, PLRG1, PNN,
POLD1, POLR1C, POLR3D, POLR3E, PPFIA1, PPM1D, PPP1CA, PPP2R1A, PRCC, PRKD1, PRKD2, PRKDC, PRMT3, PRP4K, PRPF19, PRPF3, PRPF6, PRPF8, PSMC1, PSMC2, PSMC3, PSMC4, PSMC5, PSMC6, PSMD1,
PSMD11, PSMD12, PSMD13, PSMD2, PSMD3, PSMG3, PSTPIP2, PTBP1, PTBP2, PTBP3, PUM1, RACGAP1, RAD18, RAD50, RALY, RANBP2, RANGAP1, RAVER1, RBBP4, RBBP5, RBBP7, RBM17, RBM39, RBM4, RBM45,
RBM7, RBMX, RCOR1, RFC2, RFC3, RFC4, RFC5, RFX1, RFX5, RIF1, RNF130, RNF17, RNF32-DT, ROCK2, RPL13, RPL22, RPL24, RPL31, RPLP0, RPS13, RPS6KA4, RPS6KB2, RTCB, RUVBL1, RUVBL2,
RXRB, SART1, SCAF8, SCRIB, SCYL2, SEC23A, SEC24A, SEC24C, SEH1L, SENP3, SEPTIN9, SETX, SF3A1, SF3A2, SF3A3, SF3B1, SF3B2, SF3B3, SFI1, SFPQ, SHC1, SHMT2, SHROOM3, SIN3A, SLC2A4,
SMARCA5, SMARCAD1, SMARCB1, SMARCC1, SMARCC2, SMARCD1, SMARCE1, SMC1A, SMC2, SMC3, SMC4, SMCHD1, SMN2, SNAPC4, SNRNP200, SNRNP40, SNRNP70, SNRPA, SNRPA1, SNRPD1, SNRPD3, SNRPE, SNW1, SNX12, SNX2,
SPEN, SPTAN1, SPTBN1, SREK1, SRP54, SRP68, SRP72, SRRM1, SRSF1, SRSF4, SRSF7, SSUH2, STAB1, STAG2, STAT3, STK24, SUGT1, SUMO1, SUPT16H, SYMPK, TAF15, TAF5L, TANC2, TARDBP, TBC1D15,
TBL1XR1, TCP1, THAP1, THRAP3, TIAL1, TLN1, TLN2, TMOD3, TMPO, TNFAIP2, TNPO1, TPR, TPX2, TRAP1, TRIM21, TRIM28, TRIP13, TRMT1L, TRRAP, TRUB1, TSG101, TSNAX, TUBA1C, TUBA4A, TUBB,
TUBB4B, TUBG1, TUBGCP2, TUBGCP3, TUBGCP4, TWF1, U2AF1, U2AF2, U2SURP, UBA5, UBC, UBE2M, UBE2N, UBE2S, UBL4A, UBN1, UCHL5, UMPS, UNC45A, UPF1, UPF2, USO1, USP10, USP24, USP39,
VIM, VPS33A, VPS33B, VPS36, VPS51, WDR18, WDR33, WRNIP1, XPO5, XRN2, YAP1, YEATS4, YLPM1, YWHAE, ZBTB7C, ZC3HC1, ZNF638

Link: http://www.ncbi.nlm.nih.gov/gene/27236
